Organism: Homo sapiens
Source: miEAA, miRTarBase mature

microRNAs (5):
- hsa-miR-3658
- hsa-miR-208b-3p
- hsa-miR-7856-5p
- hsa-miR-208a-3p
- hsa-miR-499a-5p

microRNA set: LEP
